Organism: Homo sapiens
Source: Harmonizome dataset GO Biological Process Annotations 2015
Set type: biological process

Genes (37):
- ASB1 (ankyrin repeat and SOCS box containing 1)
- AXL (AXL receptor tyrosine kinase)
- BAK1 (BCL2 antagonist/killer 1)
- BAX (BCL2 associated X, apoptosis regulator)
- BMP5 (bone morphogenetic protein 5)
- BMP6 (bone morphogenetic protein 6)
- CHD7 (chromodomain helicase DNA binding protein 7)
- CTNNB1 (catenin beta 1)
- DHCR24 (24-dehydrocholesterol reductase)
- DNAJC19 (DnaJ heat shock protein family (Hsp40) member C19)
- ESR1 (estrogen receptor 1)
- ESR2 (estrogen receptor 2)
- FGF8 (fibroblast growth factor 8)
- FOXF2 (forkhead box F2)
- GJB2 (gap junction protein beta 2)
- HOXA13 (homeobox A13)
- HOXD13 (homeobox D13)
- HSD17B3 (hydroxysteroid 17-beta dehydrogenase 3)
- LGR4 (leucine rich repeat containing G protein-coupled receptor 4)
- LHCGR (luteinizing hormone/choriogonadotropin receptor)
- LHX1 (LIM homeobox 1)
- MERTK (MER proto-oncogene, tyrosine kinase)
- NCOA3 (nuclear receptor coactivator 3)
- PDGFRA (platelet derived growth factor receptor alpha)
- PKD1 (polycystin 1, transient receptor potential channel interacting)
- PTPN11 (protein tyrosine phosphatase non-receptor type 11)
- RBP4 (retinol binding protein 4)
- SHH (sonic hedgehog signaling molecule)
- SOX2 (SRY-box transcription factor 2)
- SRD5A2 (steroid 5 alpha-reductase 2)
- STRA6 (signaling receptor and transporter of retinol STRA6)
- TBX3 (T-box transcription factor 3)
- TEX15 (testis expressed 15, meiosis and synapsis associated)
- TYRO3 (TYRO3 protein tyrosine kinase)
- WNT5A (Wnt family member 5A)
- WNT9B (Wnt family member 9B)
- WT1 (WT1 transcription factor)

Gene list: genitalia development
The process whose specific outcome is the progression of the genitalia over time, from its formation to the mature structure. (Gene Ontology, GO_0048806)
Link: http://amigo.geneontology.org/amigo/term/GO:0048806
